Gene list: COQ7
Species: Homo sapiens
Database: Harmonizome dataset Pathway Commons Protein-Protein Interactions
Description: coenzyme Q7 homolog, ubiquinone (yeast). The protein encoded by this gene is similar to a mitochondrial di-iron containing hydroxylase in Saccharomyces cerevisiae that is involved with ubiquinone biosynthesis. Mutations in the yeast gene lead to slower development and longer life span. Alternatively spliced transcript variants have been found for this gene. [provided by RefSeq, Jul 2010] (NCBI Entrez Gene Database, 10229)
Link: http://www.ncbi.nlm.nih.gov/gene/10229
Set type: interacting protein
Association: protein-protein associations from low-throughput or high-throughput protein-protein interaction data
Measurement: association by data aggregation

Genes (2):
HNF1A, UBC
